Distal isc, Small intestine
Mus musculus, singleCellBase

Papers: A single-cell survey of the small intestinal epithelium
Tissue: Small intestine

Markers, PMID 29144463 (1):
Bex1
